# primary hyperaldosteronism

Organism: Rattus norvegicus
Source: Alliance of Genome Resources disease annotations
Evidence codes: IEA electronic annotation; IEP expression pattern

An adrenal gland hyperfunction disease that results in the overproduction of aldosterone by the adrenal glands.

Associated genes (8):
- Cyp11b3 (cytochrome P450, family 11, subfamily b, polypeptide 3): implicated via orthology, IEA based on CYP11B1 (Hsa), CYP11B2 (Hsa)
- Nr3c1 (nuclear receptor subfamily 3, group C, member 1): implicated via orthology, IEA based on Nr3c1 (Mmu)
- Cyp11b2 (cytochrome P450, family 11, subfamily b, polypeptide 2): implicated via orthology, IEA based on CYP11B1 (Hsa)
- Serpina1 (serpin family A member 1): marker, IEP PMID:15475529
- Cybb (cytochrome b-245 beta chain): marker, IEP PMID:16373592
- Drd2 (dopamine receptor D2): implicated via orthology, IEA based on Drd2 (Mmu)
- Cyp11b1 (cytochrome P450, family 11, subfamily b, polypeptide 1): implicated via orthology, IEA based on CYP11B1 (Hsa)
- Ren (renin): marker via orthology, IEA based on REN (Hsa)

Further genes annotated to more specific terms (12):
Armc5, Bsnd, Cacna1h, Clcn2, Clcnka, Clcnkb, Gnas, Kcnj1, Kcnj5, Kdm1a, Maged2, Slc12a1

Identifier: DOID:446
Synonyms: aldosteronism; hyperaldosteronism; primary aldosteronism
Parent terms: is a adrenal gland hyperfunction
Child terms with annotated genes: familial hyperaldosteronism (3); ACTH-independent macronodular adrenal hyperplasia (3); glucocorticoid-remediable aldosteronism (3); Bartter disease (6)
